ZFP62 (ZFP62 zinc finger protein)
Homo sapiens, TransmiR v3, ChIP-seq

Level 1: binding at a predicted promoter (1):
hsa-mir-12136

Level 2: binding at a promoter supported by high-throughput data (3):
hsa-mir-1914, hsa-mir-4485, hsa-mir-647
